GO term: positive regulation of mast cell differentiation
Species: Canis lupus familiaris
Database: Gene Ontology annotations
Description: Any process that increases the rate, frequency or extent of mast cell differentiation, the process in which a relatively unspecialized myeloid precursor cell acquires the specialized features of a mast cell. A mast cell is a cell that is found in almost all tissues containing numerous basophilic granules and capable of releasing large amounts of histamine and heparin upon activation.
Identifier: GO:0060376
Parent terms: is a positive regulation of myeloid leukocyte differentiation; is a regulation of mast cell differentiation
Regulates: positively regulates mast cell differentiation
Aspect: biological process
Evidence codes: IEA electronic annotation

Genes annotated directly (1):
- PLA2G3 (phospholipase A2 group III): involved in, IEA
